CD28
Homo sapiens, Harmonizome dataset Pathway Commons Protein-Protein Interactions

CD28 molecule. The protein encoded by this gene is essential for T-cell proliferation and survival, cytokine production, and T-helper type-2 development. Several alternatively spliced transcript variants encoding different isoforms have been found for this gene.[provided by RefSeq, Jul 2011] (NCBI Entrez Gene Database, 940)

Link: http://www.ncbi.nlm.nih.gov/gene/940
Set type: interacting protein
Association: protein-protein associations from low-throughput or high-throughput protein-protein interaction data
Measurement: association by data aggregation

Genes (176):
ABI1 ABI2 AKT1 AKT2 AKT3 AXL B2M BAIAP2 BCR BRK1 BTC BTK CD19 CD247 CD3D CD3E CD3G CD4 CD80 CD86 CD8A CD8B CDC37 CDC42 CEP43
CNTRL CPSF6 CUX1 CYFIP2 DOK1 DUSP14 EGF EGFR ERBB2 ERBB3 ERBB4 EREG FCGR1A FCGR2A FCGR3A FGF1 FGF10 FGF16 FGF17 FGF18 FGF19 FGF2 FGF20 FGF22 FGF23
FGF3 FGF4 FGF5 FGF6 FGF7 FGF8 FGF9 FGFR1 FGFR1OP2 FGFR2 FGFR3 FGFR4 FRS2 GAB1 GAB2 GNB1 GNB2 GNB3 GNB4 GNB5 GNG10 GNG11 GNG12 GNG13 GNG2
GNG3 GNG4 GNG5 GNG7 GNG8 GNGT1 GNGT2 GRAP2 GRB2 HBEGF HLA-A HLA-DRA HLA-DRB1 HLA-E HSP90AA1 IGHG1 IGHG2 IGHG3 IGHG4 IGKC IGKV1-5 IGKV4-1 IGLC1 IGLC2 IGLC3
IGLC6 IL12A IRS1 IRS2 ITK KDR KIT KITLG KL KLB KLRC2 KLRD1 KLRK1 LAT LAT2 LCK LCP2 LRRC23 LRRFIP1 LYN MYO18A NCKAP1 NRG1 NRG2 NRG3
NRG4 NSF PDGFA PDGFB PDGFRA PDGFRB PDPK1 PIK3AP1 PIK3C3 PIK3CA PIK3CB PIK3CD PIK3CG PIK3R1 PIK3R2 PIK3R3 PIK3R5 PIK3R6 PIP5K1A PIP5K1B PIP5K1C PLCG1 PLCG2 PRKCQ PTPN11
PTPRC RAC1 RHOA SH2D2A SHC1 SOS1 SRC STK39 SYK TEC TRAT1 TREM2 TRIM24 TXK TYROBP UBC VAV1 VAV2 VAV3 VEGFA WASF1 WASF2 WASF3 YES1 ZAP70
ZMYM2
